Disease: hypoparathyroidism-retardation-dysmorphism syndrome
Species: Xenopus tropicalis
Database: Alliance of Genome Resources disease annotations
Description: A syndrome characterized by permanent parathyroid hormone (PTH) deficiency, hypocalcemia, hyperphosphatemia, facial anomalies, and psychomotor retardation that has material basis in homozygous or compound heterozygous mutation in the TBCE gene on chromosome 1q42.3.
Identifier: DOID:0060348
Synonyms: congenital hypoparathyroidism associated with dysmorphism, growth retardation, and developmental delay; HRDS; HRD syndrome; Hypoparathyroidism with short stature, mental retardation, and seizures; Sanjad-Sakati syndrome
Parent terms: is a autosomal recessive disease; is a intellectual disability; is a hypoparathyroidism; is a visual epilepsy; is a syndrome; is a osteochondrodysplasia; is a Growth Disorders; is a Multiple Abnormalities
Evidence codes: IEA electronic annotation

Associated genes (2):
- tbce (tubulin folding cofactor E): implicated via orthology, IEA based on TBCE (Hsa), Tbce (Dme)
- gata3 (GATA binding protein 3): implicated via orthology, IEA based on gata3 (Dre)
